microRNA set: GO0051262 protein tetramerization
Species: Mus musculus
Database: miEAA, miRWalk GO mature

microRNAs (16):
mmu-let-7b-5p, mmu-miR-133a-3p, mmu-miR-136-5p, mmu-miR-15a-5p, mmu-miR-1a-3p, mmu-miR-203-3p, mmu-miR-223-3p, mmu-miR-26a-5p, mmu-miR-30e-5p, mmu-miR-324-3p, mmu-miR-340-5p, mmu-miR-425-5p, mmu-miR-758-3p, mmu-miR-7b-5p, mmu-miR-9-5p, mmu-miR-92a-3p
